negative regulation of myotube differentiation
Homo sapiens, Gene Ontology annotations

Any process that decreases the frequency, rate or extent of myotube differentiation. Myotube differentiation is the process in which a relatively unspecialized cell acquires specialized features of a myotube cell. Myotubes are multinucleated cells that are formed when proliferating myoblasts exit the cell cycle, differentiate and fuse.

Identifier: GO:0010832
Parent terms: is a regulation of myotube differentiation; is a negative regulation of striated muscle cell differentiation
Regulates: negatively regulates myotube differentiation
Aspect: biological process
Evidence codes: IDA direct assay; IEA electronic annotation; IMP mutant phenotype; ISS sequence or structural similarity

Genes annotated directly (13):
- BDNF (brain derived neurotrophic factor): involved in, ISS
- BHLHA15 (basic helix-loop-helix family member a15): involved in, ISS; IEA
- BHLHE41 (basic helix-loop-helix family member e41): involved in, ISS; IEA
- CCN3 (cellular communication network factor 3): involved in, IDA PMID:12050162
- CEACAM5 (CEA cell adhesion molecule 5): involved in, IDA PMID:10931872; IDA PMID:8408226
- HDAC4 (histone deacetylase 4): involved in, IMP PMID:10983972
- HDAC5 (histone deacetylase 5): involved in, IMP PMID:10983972; IMP PMID:11081517
- MIR200B (microRNA 200b): involved in, ISS (occurs in cardiac muscle cell)
- NKX2-5 (NK2 homeobox 5): involved in, IMP PMID:15653675
- NOTCH1 (notch receptor 1): involved in, IEA
- RPL3L (ribosomal protein L3 like): involved in, IEA
- TMEM119 (transmembrane protein 119): involved in, ISS; IEA
- XBP1 (X-box binding protein 1): involved in, ISS

Shown not to apply (2):
- HDAC1 (histone deacetylase 1): involved in, IMP PMID:10983972
- HDAC3 (histone deacetylase 3): involved in, IMP PMID:10983972
